Set: Abnormal Retina Pigmentation MP:0005103
Species: Mus musculus
Database: Enrichr library MGI Mammalian Phenotype Level 4 2024
Set type: genes associated with a phenotype
Resource: http://www.informatics.jax.org/

Genes (37):
Dcc, Adamtsl4, Arhgap25, Bmp7, Chm, Crb1, Crx, Csnk2a1, Ctnna1, Dct, Rho, Fam151b, Gpr143, Hbs1l, Kitl, Lca5, Lmo7, Lyst, Med1, Mertk, Mitf, Ndp, Pax2, Pcare, Pdgfc,
Porcn, Prkcq, Prom1, Rab28, Rpe65, Rpgr, Saxo6, Serpinf1, Slc24a5, Slc9a8, Vldlr, Vsx2
